Set: GOBP_POSITIVE_REGULATION_OF_CALCIUM_ION_TRANSPORT
Species: Homo sapiens
Database: MSigDB 2026.2.Hs, GO biological process
Description: positive regulation of calcium ion transport
Exact source: GO:0051928

Members (92):
- ADCYAP1R1 (ADCYAP receptor type I)
- AKAP5 (A-kinase anchoring protein 5)
- AKAP6 (A-kinase anchoring protein 6)
- ANK2 (ankyrin 2)
- APLNR (apelin receptor)
- ASPH (aspartate beta-hydroxylase)
- ATP2A1 (ATPase sarcoplasmic/endoplasmic reticulum Ca2+ transporting 1)
- ATP2B1 (ATPase plasma membrane Ca2+ transporting 1)
- BDKRB1 (bradykinin receptor B1)
- CACNA1D (calcium voltage-gated channel subunit alpha1 D)
- CACNB2 (calcium voltage-gated channel auxiliary subunit beta 2)
- CAMK2A (calcium/calmodulin dependent protein kinase II alpha)
- CAPN3 (calpain 3)
- CASQ1 (calsequestrin 1)
- CASR (calcium sensing receptor)
- CAV1 (caveolin 1)
- CCL2 (C-C motif chemokine ligand 2)
- CCL3 (C-C motif chemokine ligand 3)
- CCL4 (C-C motif chemokine ligand 4)
- CCL5 (C-C motif chemokine ligand 5)
- CCR1 (C-C motif chemokine receptor 1)
- CD19 (CD19 molecule)
- CD4 (CD4 molecule)
- CEMIP (cell migration inducing hyaluronidase 1)
- CRACR2A (calcium release activated channel regulator 2A)
- CREB3 (cAMP responsive element binding protein 3)
- CX3CL1 (C-X3-C motif chemokine ligand 1)
- CXCL10 (C-X-C motif chemokine ligand 10)
- CXCL11 (C-X-C motif chemokine ligand 11)
- CXCL12 (C-X-C motif chemokine ligand 12)
- CXCL9 (C-X-C motif chemokine ligand 9)
- CXCR3 (C-X-C motif chemokine receptor 3)
- DRD1 (dopamine receptor D1)
- F2 (coagulation factor II, thrombin)
- F2R (coagulation factor II thrombin receptor)
- F2RL3 (F2R like thrombin or trypsin receptor 3)
- FFAR1 (free fatty acid receptor 1)
- G6PD (glucose-6-phosphate dehydrogenase)
- GCG (glucagon)
- GPER1 (G protein-coupled estrogen receptor 1)
- GRIN1 (glutamate ionotropic receptor NMDA type subunit 1)
- GRM6 (glutamate metabotropic receptor 6)
- GSTO1 (glutathione S-transferase omega 1)
- HCRT (hypocretin neuropeptide precursor)
- IL13 (interleukin 13)
- ISL1 (ISL LIM homeobox 1)
- LACRT (lacritin)
- LGALS3 (galectin 3)
- LILRA2 (leukocyte immunoglobulin like receptor A2)
- LILRA5 (leukocyte immunoglobulin like receptor A5)
- LPAR3 (lysophosphatidic acid receptor 3)
- MCHR1 (melanin concentrating hormone receptor 1)
- MIR1-1 (microRNA 1-1)
- MS4A1 (membrane spanning 4-domains A1)
- MYLK (myosin light chain kinase)
- NPSR1 (neuropeptide S receptor 1)
- NTSR1 (neurotensin receptor 1)
- ORAI1 (ORAI calcium release-activated calcium modulator 1)
- P2RX1 (purinergic receptor P2X 1)
- P2RX2 (purinergic receptor P2X 2)
- P2RX3 (purinergic receptor P2X 3)
- P2RX4 (purinergic receptor P2X 4)
- P2RX5 (purinergic receptor P2X 5)
- P2RX7 (purinergic receptor P2X 7)
- P2RY6 (pyrimidinergic receptor P2Y6)
- PDGFB (platelet derived growth factor subunit B)
- PDGFRB (platelet derived growth factor receptor beta)
- PDPK1 (3-phosphoinositide dependent protein kinase 1)
- PLA2G1B (phospholipase A2 group IB)
- PLCG1 (phospholipase C gamma 1)
- PPP3CA (protein phosphatase 3 catalytic subunit alpha)
- PPP3CB (protein phosphatase 3 catalytic subunit beta)
- PPP3CC (protein phosphatase 3 catalytic subunit gamma)
- PPP3R1 (protein phosphatase 3 regulatory subunit B, alpha)
- PPP3R2 (protein phosphatase 3 regulatory subunit B, beta)
- SNCA (synuclein alpha)
- SRI (sorcin)
- STC1 (stanniocalcin 1)
- STIM2 (stromal interaction molecule 2)
- STRIT1 (small transmembrane regulator of ion transport 1)
- THY1 (Thy-1 cell surface antigen)
- TOR2A (torsin family 2 member A)
- TRPC1 (transient receptor potential cation channel subfamily C member 1)
- TRPC3 (transient receptor potential cation channel subfamily C member 3)
- TRPC6 (transient receptor potential cation channel subfamily C member 6)
- TRPV2 (transient receptor potential cation channel subfamily V member 2)
- TRPV3 (transient receptor potential cation channel subfamily V member 3)
- TSPO (translocator protein)
- UCN (urocortin)
- WFS1 (wolframin ER transmembrane glycoprotein)
- WNK3 (WNK lysine deficient protein kinase 3)
- XCL1 (X-C motif chemokine ligand 1)
